# pentosyltransferase activity

Organism: Candidozyma auris
Source: Gene Ontology annotations
Aspect: molecular function
Evidence codes: IEA electronic annotation

Catalysis of the transfer of a pentosyl group from one compound (donor) to another (acceptor).

Genes annotated directly: enables, IEA (8):
- B9J08_003860
- CJI97_003946
- B9J08_001602
- B9J08_003874
- CJI97_001708
- B9J08_001684
- B9J08_004131
- CJI97_004643

Further genes annotated to more specific terms (7):
B9J08_004809, CJI97_001508, CJI97_001833, CJI97_002346, CJI97_003855, CJI97_003933, CJI97_005329

Identifier: GO:0016763
Synonyms: transferase activity, transferring pentosyl groups
Parent terms: is a glycosyltransferase activity
Child terms with annotated genes: ATP phosphoribosyltransferase activity (1); amidophosphoribosyltransferase activity (1); anthranilate phosphoribosyltransferase activity (1); nicotinate-nucleotide diphosphorylase (carboxylating) activity (1); purine-nucleoside phosphorylase activity (2); tRNA adenosine(64)-2'-O-ribosylphosphate transferase activity (1); purine phosphoribosyltransferase activity (2)
